C-C motif chemokine 21 receptor activity (GO:0038121)
Mus musculus, miEAA, GO Annotations indirect mature

microRNAs (1):
- mmu-miR-202-3p
